# ribosomal large subunit export from nucleus

Organism: Saccharomyces cerevisiae S288C
Source: Gene Ontology annotations
Aspect: biological process
Evidence codes: IBA biological aspect of ancestor; IEA electronic annotation; IGI genetic interaction; IMP mutant phenotype; NAS non-traceable author statement

The directed movement of a ribosomal large subunit from the nucleus into the cytoplasm.

Genes annotated directly (34):
- NUG1 (RNA-binding GTPase NUG1): involved in, IGI with ECM1 PMID:11583615; IMP PMID:11583615
- NUP159 (FG-nucleoporin NUP159): involved in, IMP PMID:11071906; IMP PMID:11739405; IBA
- NSP1 (FG-nucleoporin NSP1): involved in, IMP PMID:11071906; IMP PMID:11739405; IMP PMID:9971735
- LOC1 (Loc1p): involved in, IMP PMID:16871394
- CRM1 (exportin CRM1): involved in, IMP PMID:11313466; IBA
- NMD3 (ribosome-binding protein NMD3): involved in, IMP PMID:11086007; IGI with BUD20 PMID:23212245; IBA
- RPF1 (rRNA-binding ribosome biosynthesis protein RPF1): involved in, IMP PMID:16581791
- NUP1 (FG-nucleoporin NUP1): involved in, IMP PMID:11071906
- ARX1 (putative hydrolase): involved in, IMP PMID:16648468; IGI with ECM1 PMID:17803941; IGI with GLE2 PMID:17803941; IGI with NMD3 PMID:17803941; 10 more
- NIC96 (linker nucleoporin NIC96): involved in, IMP PMID:11071906
- RPL1B (60S ribosomal protein uL1 RPL1B): involved in, IMP PMID:31439809; IEA
- NUP85 (Nup85p): involved in, IMP PMID:11071906
- NUP82 (linker nucleoporin NUP82): involved in, IMP PMID:11071906; IMP PMID:11739405; IEA; IBA
- MEX67 (Mex67p): involved in, IGI with NMD3 PMID:17434126; IMP PMID:17434126; NAS PMID:17434126; IMP PMID:31439809
- SDA1 (Sda1p): involved in, IMP PMID:15107621; IEA; IBA
- NOP53 (Nop53p): involved in, IMP PMID:16043506
- MRT4 (ribosome assembly factor MRT4): involved in, IGI with YVH1 PMID:19797079; IMP PMID:19797079
- NUP49 (FG-nucleoporin NUP49): involved in, IMP PMID:11071906; IMP PMID:9971735
- NOG2 (putative GTPase NOG2): involved in, IMP PMID:11583615; IMP PMID:11707418
- RIX7 (putative AAA family ATPase RIX7): involved in, IMP PMID:11447111
- BUD20 (Bud20p): involved in, IGI with ECM1 PMID:23045392; IGI with NMD3 PMID:23045392; IGI with MTR2 PMID:23045392; IGI with ARX1 PMID:23045392; 4 more
- RPL1A (60S ribosomal protein uL1 RPL1A): involved in, IMP PMID:31439809; IEA
- RPL40B (ubiquitin-60S ribosomal protein eL40 RPL40B fusion protein): involved in, IEA
- BCP1 (protein-transporting protein BCP1): involved in, IMP PMID:12912920
- ECM1 (Ecm1p): involved in, IGI with NUG1 PMID:11583615; IGI with MTR2 PMID:11583615; IGI with ARX1 PMID:20348449; IGI with POM34 PMID:20348449; 1 more
- RPL40A (ubiquitin-60S ribosomal protein eL40 RPL40A fusion protein): involved in, IEA
- YVH1 (tyrosine protein phosphatase YVH1): involved in, IGI with MRT4 PMID:19797079; IMP PMID:19797079
- JJJ1 (Jjj1p): involved in, IMP PMID:20368619
- GSP2 (Ran GTPase GSP2): involved in, IBA
- MTR2 (Mtr2p): involved in, IGI with NMD3 PMID:17434126; IMP PMID:17434126; NAS PMID:17434126; IMP PMID:31439809
- NUP116 (FG-nucleoporin NUP116): involved in, IMP PMID:11071906
- RRS1 (ribosome biogenesis protein RRS1): involved in, IMP PMID:15135061
- GSP1 (Ran GTPase GSP1): involved in, IBA
- NUP120 (Nup120p): involved in, IMP PMID:11071906; IBA

Complexes and other annotated entities (1):
- MEX67-MTR2 mRNA nuclear export factor complex: involved in, NAS PMID:17434126

Identifier: GO:0000055
Synonyms: ribosomal large subunit export from cell nucleus; ribosomal large subunit export out of nucleus; ribosomal large subunit transport from nucleus to cytoplasm; ribosomal large subunit-nucleus export
Parent terms: is a ribosomal subunit export from nucleus
